# tongue development

Organism: Macaca mulatta
Source: Gene Ontology annotations
Aspect: biological process
Evidence codes: IEA electronic annotation

The process whose specific outcome is the progression of the tongue over time, from its formation to the mature structure. The tongue is the movable, muscular organ on the floor of the mouth of most vertebrates, in many other mammals is the principal organ of taste, aids in the prehension of food, in swallowing, and in modifying the voice as in speech.

Genes annotated directly: involved in, IEA (4):
NKX2-6, SIX1, SIX4, WNT10A

Further genes annotated to more specific terms (4):
WDPCP HDAC1 INTU CYP26B1

Identifier: GO:0043586
Parent terms: is a sensory organ development
Child terms with annotated genes: tongue morphogenesis (6); fungiform papilla development (3)
